Relations of Homo sapiens RARRES2 in curated interaction databases, through Pathway Commons

RARRES2 interacts with CDKN2D (BioGRID) [PMID 33961781]; HLA-DPB1 (BioGRID) [PMID 33961781]; TNFSF9 (BioGRID) [PMID 33961781]; TUBB8 (BioGRID) [PMID 33961781].